Organism: Homo sapiens
Source: Enrichr library ARCHS4 TFs Coexp
Set type: genes whose expression correlates most with the named gene across public RNA-seq samples
Resource: http://amp.pharm.mssm.edu/archs4

Genes (299):
AC004019.10, AC007365.4, AC007881.4, AC009014.3, AC010980.2, AC011753.6, AC069154.4, AC073657.1, AC079150.2, AC107982.4, ADCYAP1, ADGRG1, AGAP12P, AGAP3, ANKRD33, AP004290.1, AP2A2, APBA2, APC2, ARHGEF9, ARK2C, ASIC1, ATCAY, BARHL2, BASP1,
BCRP3, BRI3, BRSK2, C1orf122, CABP7, CACNB3, CAMK2N2, CARMIL3, CASTOR3P, CCDC184, CCDC34, CCDC74BP1, CDKL4, CDKN1C, CDKN2D, CELF3, CELF5, CELF6, CELSR3, CERK, CFAP298, CH17-262O2.2, CH17-5A7.1, CHRNA4, CHST8,
CNIH2, CNTN2, COX7C, CPNE9, CRABP1, CRH, CTC-505O3.1, CTD-2086L14.1, CTD-2206N4.4, CTD-2574D22.6, CTXN1, CUTA, DBNDD1, DDAH2, DMRTA2, DPYSL3, DPYSL4, DTX3, DUSP26, DYNLT2B, EBF3, EFS, EID2, EIF4EBP3, ELAVL3,
ELAVL4, EOMES, FAM131C, FAM171A2, FAM89B, FBLL1, FBXL18, FEZF1, FIMP1, FKBP1B, FNDC5, GAL3ST3, GAL3ST4, GAP43, GAREM2, GDAP1L1, GDF11, GDI1, GJD2, GKAP1, GNAS, GNAZ, GNG3, GNG8, GNRHR2,
GPC2, GPM6A, GPR153, GTF2IP1, H3-3A, H3P36, H3P6, HCN3, HNRNPA1P40, HOXB5, HSD11B1L, HSPE1P4, IGF2BP2, IGFALS, IGSF21, INA, INAFM1, INSM1, INSM2, ISLR2, JPH4, KHDRBS3, KIF5C, KLC1, KLHDC8B,
KLHL35, LCMT2, LDOC1, LEMD1, LHX1, LHX2, LIN7B, LINGO1, LMO2, LRMDA, LRRC4B, LRRC4C, LRRC55, MAB21L2, MAB21L3, MAGEF1, MAGI3, MAP1B, MAP4K4, MAP6, MAPK11, MARK4, MDK, ME3, MEX3A,
MIDN, MMP24OS, MORN4, MPP3, MSRB2, MT-ATP6, MTND3P25, MYT1, NACAD, NAT14, NAV1, NCMAP, NDUFB11, NDUFB8, NEDD8, NEFM, NEFMP1, NFASC, NHLH1, NICOL1, NKAIN1, NKAIN4, NME7, NPB, NPIPA3,
NPM1P29, NPM1P40, NXPH4, ONECUT2, PA2G4P3, PAGR1, PCBP4, PCDHA12, PCDHA13, PCGF2, PGM5P2, PHF14, PHF21B, POU2F2, POU4F2, PPM1N, PPP1R1A, PRKCG, PRMT8, PRR36, RAB15, RBP7, REEP2, REM2, RGMB,
RND2, ROBO3, RP11-1305N21.3, RP11-147I11.1, RP11-161H23.8, RP11-255I10.1, RP11-283C24.2, RP11-325O24.5, RP11-328L11.1, RP11-398J16.1, RP11-438P9.1, RP11-44M6.3, RP11-536P16.2, RP11-543B16.1, RP11-83J16.3, RP11-83M16.1, RP11-90O23.1, RP3-507I15.1, RP4-631H13.5, RP4-785G19.2, RP5-878I13.1, RPL13P, RPL17P25, RPL17P37, RPL30P11,
RPL34P34, RPL36AP39, RPL37P6, RPL3P4, RPS15AP11, RPS15AP38, RPS24P6, RPS24P7, RPS27P14, RPS6P12, RSPO3, RTF1, SAT2, SBK1, SBSPON, SCRT1, SCRT2, SEPTIN3, SERF1B, SEZ6L2, SHF, SINHCAFP3, SIX3, SKOR1, SLIT1,
SNN, SOX12, SPHAR, SPINK9, SRPK2P1, SRRM3, STAG2, STK16, STK3, STMN2, STMN3, STMN4, SVBP, TAC3, TAGLN3, TBR1, TCAF1, TEKT2, TENM4, TM7SF2, TMEM121B, TMEM163, TMEM169, TMEM198, TMEM200B,
TMEM200C, TPBGL, TRH, TSHZ1, TTC9B, TUBA1A, TUBAP2, TUBB2B, UBE2QL1, UBL5, UCHL1, VDAC1P4, VPS37D, VSTM2B, WDR86, ZBTB46, ZFHX2, ZFTA, ZNF302, ZNF48, ZNF579, ZNF608, ZNF785, ZSCAN1

Gene list: UNCX human tf ARCHS4 coexpression
